# GO0000145 exocyst

Organism: Homo sapiens
Source: miEAA, miRWalk GO mature

microRNAs (20):
- hsa-miR-1-3p
- hsa-miR-1226-3p
- hsa-miR-18a-3p
- hsa-miR-155-5p
- hsa-miR-125b-5p
- hsa-miR-26b-5p
- hsa-miR-615-3p
- hsa-miR-21-5p
- hsa-miR-33a-5p
- hsa-miR-484
- hsa-miR-375-3p
- hsa-miR-877-3p
- hsa-miR-25-3p
- hsa-miR-30d-5p
- hsa-miR-3200-3p
- hsa-miR-93-3p
- hsa-miR-331-3p
- hsa-miR-31-5p
- hsa-miR-30a-5p
- hsa-miR-96-5p
